enteroendocrine cell
Drosophila melanogaster, Alliance of Genome Resources curated wild-type expression

Diploid endocrine cell which is part of the adult or larval midgut epithelium.

Identifier: FBbt:00007038
Synonyms: ee
Parent terms: is a epithelial cell; is a endocrine cell; part of midgut epithelium
Child terms with annotated genes: adult enteroendocrine cell (17); larval enteroendocrine cell (46)

Genes expressed here (15):
- CCHa1 (CCHamide-1): (larval stage, immunohistochemistry) PMID:24850274
- CCHa2 (CCHamide-2): (larval stage, immunohistochemistry) PMID:24850274
- ebd1 (earthbound 1): (adult stage, in situ reporter) PMID:28708826
- EMC1 (ER membrane protein complex subunit 1): (adult stage, immunohistochemistry) PMID:38031990
- EMC3 (ER membrane protein complex subunit 3): (adult stage, immunohistochemistry) PMID:38031990
- Gr58c (Gustatory receptor 58c): (adult stage, in situ reporter) PMID:24849350
- mir-ban (bantam): (adult stage, in situ reporter) PMID:24262985
- NPF (neuropeptide F): (adult stage, immunohistochemistry) PMID:24850274; (larval stage, immunohistochemistry) PMID:24850274
- Orcokinin (orcokinin): (larval stage, in situ reporter) PMID:24850274; (adult stage, RNA in situ) PMID:25600008; 4 more
- pros (prospero): (first instar larval stage, immunohistochemistry) PMID:20056890; (adult stage, immunohistochemistry) PMID:23535028; 3 more
- Tk (Tachykinin): (adult stage, in situ reporter) PMID:25263556
- TkR86C (Tachykinin-like receptor at 86C): (adult stage, immunohistochemistry) PMID:19022310
- TrpA1 (Transient receptor potential cation channel A1): (adult stage, in situ reporter) PMID:26726767
- ttk (tramtrack): (adult stage, immunohistochemistry) PMID:26293304; (adult stage, immunohistochemistry) PMID:29276156
- wg (wingless): (adult stage, immunohistochemistry) PMID:22873590

Further genes annotated to more specific terms (54):
Actbeta, amon, AstA, bab1, Bacc, bin3, Burs, CG14253, CG30015, CG4612, CG7900, ChAT, cpo, Ddc, Dh31, Dh44-R2, dind, DnaJ-H, drm, E2f1, Eip75B, elav, GATAe, hid, Hmbs,
hng3, INPP5E, lab, Lkr, lncRNA:CR43650, lncRNA:CR46040, Map60, Meltrin, Men-b, msl-2, Nak, Nap1, path, Phb1, Phb2, RapGAP1, rdog, Rho1, SF2, Sirt1, slbo, spir, sprt, Sxl, Tab2,
Ubc6, unc-4, vig, wde
